proximal/distal pattern formation
Arabidopsis thaliana, Gene Ontology annotations

The regionalization process in which specific areas of cell differentiation are determined along a proximal/distal axis. The proximal/distal axis is defined by a line that runs from main body (proximal end) of an organism outward (distal end).

Identifier: GO:0009954
Parent terms: is a regionalization
Child terms with annotated genes: proximal/distal axis specification (1); leaf proximal/distal pattern formation (4)
Aspect: biological process
Evidence codes: IGI genetic interaction; IMP mutant phenotype

Genes annotated directly (4):
- AT1G77600 (ARM repeat superfamily protein): involved in, IMP PMID:24946828
- BOP1 (Ankyrin repeat family protein / BTB/POZ domain-containing protein): acts upstream of or within, IGI with BOP2 PMID:15805484
- AS2 (Lateral organ boundaries (LOB) domain family protein): acts upstream of or within, IGI with ASL1 PMID:15821980
- ASL1 (ASYMMETRIC LEAVES 2-like 1): acts upstream of or within, IGI with AS2 PMID:15821980

Further genes annotated to more specific terms (5):
AGO1 AS1 HEN1 HYL1 KNATM
